GO term: endochondral ossification
Species: Macaca mulatta
Database: Gene Ontology annotations
Description: Replacement ossification wherein bone tissue replaces cartilage.
Identifier: GO:0001958
Parent terms: is a replacement ossification; part of endochondral bone morphogenesis
Aspect: biological process
Evidence codes: IBA biological aspect of ancestor; IEA electronic annotation

Genes annotated directly (1):
- PHOSPHO1 (phosphoethanolamine/phosphocholine phosphatase 1): involved in, IBA

Genes annotated directly: involved in, IEA (8):
- NPR2 (natriuretic peptide receptor 2)
- FOXC1 (forkhead box C1)
- BMP4 (bone morphogenetic protein 4)
- DLX5 (distal-less homeobox 5)
- INPPL1 (inositol polyphosphate phosphatase like 1)
- MMP13 (matrix metallopeptidase 13)
- COL13A1 (collagen type XIII alpha 1 chain)
- TMEM119 (transmembrane protein 119)
